Organism: Mus musculus
Source: MSigDB 2026.2.Mm, Mammalian Phenotype Ontology

Members (13):
- Acer1 (alkaline ceramidase 1)
- Acer3 (alkaline ceramidase 3)
- Asah1 (N-acylsphingosine amidohydrolase 1)
- Cers4 (ceramide synthase 4)
- Elovl1 (ELOVL fatty acid elongase 1)
- Galc (galactosylceramidase)
- Npc1 (NPC intracellular cholesterol transporter 1)
- Pklr (pyruvate kinase liver and red blood cell)
- Plin5 (perilipin 5)
- Pnpla1 (patatin-like phospholipase domain containing 1)
- Sgms1 (sphingomyelin synthase 1)
- Sgms2 (sphingomyelin synthase 2)
- Zfp750 (zinc finger protein 750)

Gene list: MP_ABNORMAL_SPHINGOMYELIN_LEVEL
deviation in the expected amount of any of a group of phospholipids that are found especially in, but not restricted to, nerve tissue and yield sphingosine, choline, a fatty acid, and phosphoric acid upon hydrolysis
Exact source: MP:0009823
